Relations of Homo sapiens SRRD in curated interaction databases, through Pathway Commons

SRRD interacts with MOV10 (BioGRID) [PMID 22658674]; NXF1 (BioGRID) [PMID 22658674]; XPO1 (BioGRID) [PMID 26673895].